Organism: Mus musculus
Source: Alliance of Genome Resources disease annotations
Evidence codes: IEA electronic annotation

Associated genes (1):
- Notch3 (notch 3): implicated via orthology, IEA based on NOTCH3 (Hsa)

Disease: familial partial lipodystrophy type 1
A familial partial lipodystrophy characterized by loss of adipose tissue that is confined to the extremities with normal or increased fat in other areas of the body.
Identifier: DOID:0070207
Synonyms: familial partial lipodystrophy, Kobberling type; familial partial lipodystrophy, Köbberling type; FPLD1
Parent terms: is a familial partial lipodystrophy
